regulation of proteolysis
Homo sapiens, Gene Ontology annotations

Any process that modulates the frequency, rate or extent of the hydrolysis of a peptide bond or bonds within a protein.

Identifier: GO:0030162
Synonyms: regulation of peptidolysis
Parent terms: is a regulation of protein metabolic process
Regulates: regulates proteolysis
Child terms with annotated genes: negative regulation of proteolysis (60); positive regulation of proteolysis (68); regulation of membrane protein ectodomain proteolysis (25); regulation of peptidase activity (23); regulation of protein processing (51)
Aspect: biological process
Evidence codes: IBA biological aspect of ancestor; IDA direct assay; IEA electronic annotation; IGI genetic interaction; IMP mutant phenotype; ISS sequence or structural similarity; NAS non-traceable author statement

Genes annotated directly (9):
- CLN3 (CLN3 lysosomal/endosomal transmembrane protein, battenin): involved in, IEA
- GSAP (gamma-secretase activating protein): involved in, IDA PMID:20811458
- PARL (presenilin associated rhomboid like): involved in, IGI with PINK1 (has input PINK1) PMID:21355049
- PLAUR (plasminogen activator, urokinase receptor): involved in, NAS PMID:1689240
- PTPN1 (protein tyrosine phosphatase non-receptor type 1): involved in, IEA
- SERPINB13 (serpin family B member 13): involved in, NAS PMID:10512713
- SERPINB4 (serpin family B member 4): involved in, NAS PMID:7589435
- SHH (sonic hedgehog signaling molecule): involved in, ISS
- TRAF3 (TNF receptor associated factor 3): involved in, IMP PMID:20185819; IEA

Genes annotated directly: involved in, IBA (4):
NEDD8 RHOBTB3 SPOP SPOPL

Further genes annotated to more specific terms (132):
- PLAU (plasminogen activator, urokinase)
- PLAT (plasminogen activator, tissue type)
- HPSE (heparanase)
- RHBDD1 (rhomboid domain containing 1)
- USP17L2 (ubiquitin specific peptidase 17 like family member 2)
- HDAC6 (histone deacetylase 6)
- CSTA (cystatin A)
- TRIM32 (tripartite motif containing 32)
- GAS1 (growth arrest specific 1)
- CYFIP2 (cytoplasmic FMR1 interacting protein 2)
- SPINK7 (serine peptidase inhibitor Kazal type 7)
- TANK (TRAF family member associated NFKB activator)
- IDE (insulin degrading enzyme)
- ANGPTL8 (angiopoietin like 8)
- FETUB (fetuin B)
- SERPINB1 (serpin family B member 1)
- CDK5 (cyclin dependent kinase 5)
- KLKB1 (kallikrein B1)
- MYH9 (myosin heavy chain 9)
- S100A10 (S100 calcium binding protein A10)
- PSENEN (presenilin enhancer, gamma-secretase subunit)
- SERPINE2 (serpin family E member 2)
- FURIN (furin, paired basic amino acid cleaving enzyme)
- TNFRSF1B (TNF receptor superfamily member 1B)
- GSN (gelsolin)
- ADRA2A (adrenoceptor alpha 2A)
- A2ML1 (alpha-2-macroglobulin like 1)
- THBS1 (thrombospondin 1)
- TM4SF20 (transmembrane 4 L six family member 20)
- ECM1 (extracellular matrix protein 1)
- MIR152 (microRNA 152)
- PERP (p53 apoptosis effector related to PMP22)
- IFNG (interferon gamma)
- NKD2 (NKD inhibitor of Wnt signaling pathway 2)
- IL10 (interleukin 10)
- PACSIN3 (protein kinase C and casein kinase substrate in neurons 3)
- F2 (coagulation factor II, thrombin)
- SPINK6 (serine peptidase inhibitor Kazal type 6)
- VSIR (V-set immunoregulatory receptor)
- BAG2 (BAG cochaperone 2)
- TNP2 (transition protein 2)
- ROCK1 (Rho associated coiled-coil containing protein kinase 1)
- CR1 (complement C3b/C4b receptor 1 (Knops blood group))
- CASP8 (caspase 8)
- BAG6 (BAG cochaperone 6)
- LRRK2 (leucine rich repeat kinase 2)
- UBXN2A (UBX domain protein 2A)
- IST1 (IST1 factor associated with ESCRT-III)
- TIMP3 (TIMP metallopeptidase inhibitor 3)
- NLRC4 (NLR family CARD domain containing 4)
- MDM2 (MDM2 proto-oncogene)
- APOE (apolipoprotein E)
- GRN (granulin precursor)
- BAD (BCL2 associated agonist of cell death)
- SNX33 (sorting nexin 33)
- PTPN3 (protein tyrosine phosphatase non-receptor type 3)
- CFL1 (cofilin 1)
- SEMG1 (semenogelin 1)
- SPOCK3 (SPARC (osteonectin), cwcv and kazal like domains proteoglycan 3)
- HDAC2 (histone deacetylase 2)
- CST4 (cystatin S)
- AURKAIP1 (aurora kinase A interacting protein 1)
- SUFU (SUFU negative regulator of hedgehog signaling)
- SNX9 (sorting nexin 9)
- TNF (tumor necrosis factor)
- MAGEA3 (MAGE family member A3)
- MMP2 (matrix metallopeptidase 2)
- MELTF (melanotransferrin)
- CLN6 (CLN6 transmembrane ER protein)
- TIMP1 (TIMP metallopeptidase inhibitor 1)
- F12 (coagulation factor XII)
- NRDC (nardilysin convertase)
- RUNX1 (RUNX family transcription factor 1)
- DNAJC1 (DnaJ heat shock protein family (Hsp40) member C1)
- TIMP4 (TIMP metallopeptidase inhibitor 4)
- IL1B (interleukin 1 beta)
- MIR126 (microRNA 126)
- RNF139 (ring finger protein 139)
- TSPAN15 (tetraspanin 15)
- RCN3 (reticulocalbin 3)
- CTSZ (cathepsin Z)
- MMP14 (matrix metallopeptidase 14)
- TIMP2 (TIMP metallopeptidase inhibitor 2)
- TSPAN17 (tetraspanin 17)
- NR1H3 (nuclear receptor subfamily 1 group H member 3)
- CLEC3B (C-type lectin domain family 3 member B)
- CSTB (cystatin B)
- TMEM98 (transmembrane protein 98)
- TNP1 (transition protein 1)
- CHAC1 (ChaC glutathione specific gamma-glutamylcyclotransferase 1)
- SPINK9 (serine peptidase inhibitor Kazal type 9)
- ASTL (astacin like metalloendopeptidase)
- NLRP7 (NLR family pyrin domain containing 7)
- CST3 (cystatin C)
- CRB2 (crumbs cell polarity complex component 2)
- FADD (Fas associated via death domain)
- PRNP (prion protein (Kanno blood group))
- CCBE1 (collagen and calcium binding EGF domains 1)
- ASPH (aspartate beta-hydroxylase)
- AKT1 (AKT serine/threonine kinase 1)
- HPN (hepsin)
- STUB1 (STIP1 homology and U-box containing protein 1)
- PRELID1 (PRELI domain containing 1)
- ANXA2P2 (annexin A2 pseudogene 2)
- BAK1 (BCL2 antagonist/killer 1)
- KNG1 (kininogen 1)
- GSK3B (glycogen synthase kinase 3 beta)
- OGT (O-linked N-acetylglucosamine (GlcNAc) transferase)
- ANXA2 (annexin A2)
- APP (amyloid beta precursor protein)
- SVBP (small vasohibin binding protein)
- SH3D19 (SH3 domain containing 19)
- ENO1 (enolase 1)
- SERPINE1 (serpin family E member 1)
- ACP4 (acid phosphatase 4)
- TBC1D10A (TBC1 domain family member 10A)
- SPINK14 (serine peptidase inhibitor Kazal type 14 (putative))
- PRSS37 (serine protease 37)
- PLGRKT (plasminogen receptor with a C-terminal lysine)
- SERPINB8 (serpin family B member 8)
- CAPN3 (calpain 3)
- SNX12 (sorting nexin 12)
- FGFR4 (fibroblast growth factor receptor 4)
- ADAM9 (ADAM metallopeptidase domain 9)
- CLN8 (CLN8 transmembrane ER and ERGIC protein)
- TSPAN5 (tetraspanin 5)
- EPPIN (epididymal peptidase inhibitor)
- ADAM8 (ADAM metallopeptidase domain 8)
- PRSS22 (serine protease 22)
- SERPINF2 (serpin family F member 2)
- VTN (vitronectin)
- SEMG2 (semenogelin 2)
